# sensitive to lithium chloride and methyl methanesulfonate

Organism: Schizosaccharomyces pombe
Source: PomBase single-locus phenotype annotations

A phenotype observed in the vegetative growth phase of the life cycle in which cells show increased sensitivity to a combination of lithium chloride and methyl methanesulfonate. Cells stop growing (and may die) at concentrations of lithium chloride and methyl methanesulfonate that allow wild type cells to grow.

Genes whose perturbation gives this phenotype (412):
- abc2: abc2delta (deletion, cell growth assay) PMID:37787768
- abo2: abo2delta (deletion, cell growth assay) PMID:37787768
- ach1: ach1delta (deletion, cell growth assay) PMID:37787768
- acl1: acl1delta (deletion, cell growth assay) PMID:37787768
- ade5: ade5delta (deletion, cell growth assay) PMID:37787768
- ade8: ade8delta (deletion, cell growth assay) PMID:37787768
- agl1: agl1delta (deletion, cell growth assay) PMID:37787768
- agn1: agn1delta (deletion, cell growth assay) PMID:37787768
- alg3: alg3delta (deletion, cell growth assay) PMID:37787768
- alp14: alp14delta (deletion, cell growth assay) PMID:37787768
- aly1: aly1delta (deletion, cell growth assay) PMID:37787768
- amo1: amo1delta (deletion, cell growth assay) PMID:37787768
- apl2: apl2delta (deletion, cell growth assay) PMID:37787768
- apn2 (DNA-(apurinic or apyrimidinic site) lyase APN2): apn2delta (deletion, cell growth assay) PMID:37787768
- arb2: arb2delta (deletion, cell growth assay) PMID:37787768
- arf6: arf6delta (deletion, cell growth assay) PMID:37787768
- arp6: arp6delta (deletion, cell growth assay) PMID:37787768
- art1: art1delta (deletion, cell growth assay) PMID:37787768
- ash2: ash2delta (deletion, cell growth assay) PMID:37787768
- atg1801: atg1801delta (deletion, cell growth assay) PMID:37787768
- atg24 (autophagy associated protein Atg24): atg24delta (deletion, cell growth assay) PMID:37787768
- atg5: atg5delta (deletion, cell growth assay) PMID:37787768
- atg6: atg6delta (deletion, cell growth assay) PMID:37787768
- atp10 (F1-F0 ATPase assembly protein): atp10delta (deletion, cell growth assay) PMID:37787768
- atp11: atp11delta (deletion, cell growth assay) PMID:37787768
- atp23: atp23delta (deletion, cell growth assay) PMID:37787768
- bcs1 (iron-sulfur protein assembly ATPase): bcs1delta (deletion, cell growth assay) PMID:37787768
- bdf2: bdf2delta (deletion, cell growth assay) PMID:37787768
- bis1: bis1delta (deletion, cell growth assay) PMID:37787768
- bqt4: bqt4delta (deletion, cell growth assay) PMID:37787768
- brc1: brc1delta (deletion, cell growth assay) PMID:37787768
- caa1: caa1delta (deletion, cell growth assay) PMID:37787768
- cat1: cat1delta (deletion, cell growth assay) PMID:37787768
- cdk11: cdk11delta (deletion, cell growth assay) PMID:37787768
- cds1: cds1delta (deletion, cell growth assay) PMID:37787768
- cek1: cek1delta (deletion, cell growth assay) PMID:37787768
- cgs2: cgs2delta (deletion, cell growth assay) PMID:37787768
- chk1: chk1delta (deletion, cell growth assay) PMID:37787768
- chl1 (ATP-dependent DNA helicase Chl1): chl1delta (deletion, cell growth assay) PMID:37787768
- cid13: cid13delta (deletion, cell growth assay) PMID:37787768
- cid14: cid14delta (deletion, cell growth assay) PMID:37787768
- cig2: cig2delta (deletion, cell growth assay) PMID:37787768
- cis4: cis4delta (deletion, cell growth assay) PMID:37787768
- ckb2: ckb2delta (deletion, cell growth assay) PMID:37787768
- cki1: cki1delta (deletion, cell growth assay) PMID:37787768
- ckk2: ckk2delta (deletion, cell growth assay) PMID:37787768
- cmk2: cmk2delta (deletion, cell growth assay) PMID:37787768
- coq4 (ubiquinone biosynthesis protein Coq4): coq4delta (deletion, cell growth assay) PMID:37787768
- coq5: coq5delta (deletion, cell growth assay) PMID:37787768
- cpp1: cpp1delta (deletion, cell growth assay) PMID:37787768
- cqd1: cqd1delta (deletion, cell growth assay) PMID:37787768
- crb2 (DNA repair protein): crb2delta (deletion, cell growth assay) PMID:37787768
- csk1: csk1delta (deletion, cell growth assay) PMID:37787768
- csn4: csn4delta (deletion, cell growth assay) PMID:37787768
- csn71: csn71delta (deletion, cell growth assay) PMID:37787768
- ctf1: ctf1delta (deletion, cell growth assay) PMID:37787768
- ctf18: ctf18delta (deletion, cell growth assay) PMID:37787768
- cti6: cti6delta (deletion, cell growth assay) PMID:37787768
- ctr4: ctr4delta (deletion, cell growth assay) PMID:37787768
- cts2: cts2delta (deletion, cell growth assay) PMID:37787768
- cwf18: cwf18delta (deletion, cell growth assay) PMID:37787768
- cwf21 (protein Cwf21): cwf21delta (deletion, cell growth assay) PMID:37787768
- cyr1: cyr1delta (deletion, cell growth assay) PMID:37787768
- cys11: cys11delta (deletion, cell growth assay) PMID:37787768
- dad2: dad2delta (deletion, cell growth assay) PMID:37787768
- dap1: dap1delta (deletion, cell growth assay) PMID:37787768
- dbl6: dbl6delta (deletion, cell growth assay) PMID:37787768
- dbl8: dbl8delta (deletion, cell growth assay) PMID:37787768
- dcc1: dcc1delta (deletion, cell growth assay) PMID:37787768
- dfg501: dfg501delta (deletion, cell growth assay) PMID:37787768
- dhm2: dhm2delta (deletion, cell growth assay) PMID:37787768
- dhx29: dhx29delta (deletion, cell growth assay) PMID:37787768
- did2: did2delta (deletion, cell growth assay) PMID:37787768
- dip1: dip1delta (deletion, cell growth assay) PMID:37787768
- dis2: dis2delta (deletion, cell growth assay) PMID:37787768
- dom34: dom34delta (deletion, cell growth assay) PMID:37787768
- dpe1: dpe1delta (deletion, cell growth assay) PMID:37787768
- dph3: dph3delta (deletion, cell growth assay) PMID:37787768
- dri1: dri1delta (deletion, cell growth assay) PMID:37787768
- dsc1: dsc1delta (deletion, cell growth assay) PMID:37787768
- duc1: duc1delta (deletion, cell growth assay) PMID:37787768
- eaf6: eaf6delta (deletion, cell growth assay) PMID:37787768
- ecm33: ecm33delta (deletion, cell growth assay) PMID:37787768
- efc25: efc25delta (deletion, cell growth assay) PMID:37787768
- eft201: eft201delta (deletion, cell growth assay) PMID:37787768
- elg1: elg1delta (deletion, cell growth assay) PMID:37787768
- emc7: emc7delta (deletion, cell growth assay) PMID:37787768
- eme1 (Holliday junction resolvase subunit Eme1): eme1delta (deletion, cell growth assay) PMID:37787768
- eng1: eng1delta (deletion, cell growth assay) PMID:37787768
- ent3: ent3delta (deletion, cell growth assay) PMID:37787768
- eos1: eos1delta (deletion, cell growth assay) PMID:37787768
- erf2: erf2delta (deletion, cell growth assay) PMID:37787768
- eri1: eri1delta (deletion, cell growth assay) PMID:37787768
- fab1: fab1delta (deletion, cell growth assay) PMID:37787768
- fhn1: fhn1delta (deletion, cell growth assay) PMID:37787768
- fml1: fml1delta (deletion, cell growth assay) PMID:37787768
- for3: for3delta (deletion, cell growth assay) PMID:37787768
- fsv1: fsv1delta (deletion, cell growth assay) PMID:37787768
- gdh1: gdh1delta (deletion, cell growth assay) PMID:37787768
- gid5: gid5delta (deletion, cell growth assay) PMID:37787768
- gih35: gih35delta (deletion, cell growth assay) PMID:37787768
- git11: git11delta (deletion, cell growth assay) PMID:37787768
- git3: git3delta (deletion, cell growth assay) PMID:37787768
- git5: git5delta (deletion, cell growth assay) PMID:37787768
- gma12: gma12delta (deletion, cell growth assay) PMID:37787768
- gpa2: gpa2delta (deletion, cell growth assay) PMID:37787768
- gpl1: gpl1delta (deletion, cell growth assay) PMID:37787768
- gpp74: gpp74delta (deletion, cell growth assay) PMID:37787768
- grh1: grh1delta (deletion, cell growth assay) PMID:37787768
- grx3: grx3delta (deletion, cell growth assay) PMID:37787768
- grx5: grx5delta (deletion, cell growth assay) PMID:37787768
- gsk31: gsk31delta (deletion, cell growth assay) PMID:37787768
- gyp3: gyp3delta (deletion, cell growth assay) PMID:37787768
- hal3: hal3delta (deletion, cell growth assay) PMID:37787768
- hap2 (Ino80 complex subunit): hap2delta (deletion, cell growth assay) PMID:37787768
- hbs1: hbs1delta (deletion, cell growth assay) PMID:37787768
- hel2: rqt1delta (deletion, cell growth assay) PMID:37787768
- his5: his5delta (deletion, cell growth assay) PMID:37787768
- hob3: hob3delta (deletion, cell growth assay) PMID:37787768
- hse1: hse1delta (deletion, cell growth assay) PMID:37787768
- hsp3101: hsp3101delta (deletion, cell growth assay) PMID:37787768
- hus1: hus1delta (deletion, cell growth assay) PMID:37787768
- iec5: iec5delta (deletion, cell growth assay) PMID:37787768
- ies6: ies6delta (deletion, cell growth assay) PMID:37787768
- ilv3: ilv3delta (deletion, cell growth assay) PMID:37787768
- ipk1: ipk1delta (deletion, cell growth assay) PMID:37787768
- isp3: isp3delta (deletion, cell growth assay) PMID:37787768
- itr1: itr1delta (deletion, cell growth assay) PMID:37787768
- ivn1: ivn1delta (deletion, cell growth assay) PMID:37787768
- kgd1: kgd1delta (deletion, cell growth assay) PMID:37787768
- knd1: knd1delta (deletion, cell growth assay) PMID:37787768
- kpa1: kpa1delta (deletion, cell growth assay) PMID:37787768
- kri1: kri1delta (deletion, cell growth assay) PMID:37787768
- lag1: lag1delta (deletion, cell growth assay) PMID:37787768
- leo1: leo1delta (deletion, cell growth assay) PMID:37787768
- leu1: leu1delta (deletion, cell growth assay) PMID:37787768
- los1: los1delta (deletion, cell growth assay) PMID:37787768
- lsc1: lsc1delta (deletion, cell growth assay) PMID:37787768
- lsg1: lsg1delta (deletion, cell growth assay) PMID:37787768
- lsk1 (P-TEFb-associated cyclin-dependent protein kinase Lsk1): lsk1delta (deletion, cell growth assay) PMID:37787768
- lvs1: lvs1delta (deletion, cell growth assay) PMID:37787768
- lys12 (homoisocitrate dehydrogenase Lys12): lys12delta (deletion, cell growth assay) PMID:37787768
- mag1: mag1delta (deletion, cell growth assay) PMID:37787768
- mag2: mag2delta (deletion, cell growth assay) PMID:37787768
- mbx1: mbx1delta (deletion, cell growth assay) PMID:37787768
- mce1: mce1delta (deletion, cell growth assay) PMID:37787768
- mcs4: mcs4delta (deletion, cell growth assay) PMID:37787768
- met8: met8delta (deletion, cell growth assay) PMID:37787768
- meu23: meu23delta (deletion, cell growth assay) PMID:37787768
- mfc1: mfc1delta (deletion, cell growth assay) PMID:37787768
- mga2: mga2delta (deletion, cell growth assay) PMID:37787768
- mgr2: mgr2delta (deletion, cell growth assay) PMID:37787768
- mix23: mix23delta (deletion, cell growth assay) PMID:37787768
- mks1: mks1delta (deletion, cell growth assay) PMID:37787768
- mlo1 (RNA-binding protein mlo1): mlo1delta (deletion, cell growth assay) PMID:37787768
- mmd1: mmd1delta (deletion, cell growth assay) PMID:37787768
- mms1: mms1delta (deletion, cell growth assay) PMID:37787768
- mms2: mms2delta (deletion, cell growth assay) PMID:37787768
- mrc1: mrc1delta (deletion, cell growth assay) PMID:37787768
- mrl1: mrl1delta (deletion, cell growth assay) PMID:37787768
- mrpl1: mrpl1delta (deletion, cell growth assay) PMID:37787768
- mrpl50: mrpl50delta (deletion, cell growth assay) PMID:37787768
- mss1: mss1delta (deletion, cell growth assay) PMID:37787768
- mto1: mto1delta (deletion, cell growth assay) PMID:37787768
- mug122: mug122delta (deletion, cell growth assay) PMID:37787768
- mug166: mug166delta (deletion, cell growth assay) PMID:37787768
- mug51: whr1delta (deletion, cell growth assay) PMID:37787768
- mug58 (glycerate kinase): mug58delta (deletion, cell growth assay) PMID:37787768
- mug65: spo73delta (deletion, cell growth assay) PMID:37787768
- mug8: mug8delta (deletion, cell growth assay) PMID:37787768
- mug86: mug86delta (deletion, cell growth assay) PMID:37787768
- myh1: myh1delta (deletion, cell growth assay) PMID:37787768
- myo1: myo1delta (deletion, cell growth assay) PMID:37787768
- myp2: myp2delta (deletion, cell growth assay) PMID:37787768
- naa20: naa20delta (deletion, cell growth assay) PMID:37787768
- nab3: nab3delta (deletion, cell growth assay) PMID:37787768
- nbr1: nbr1delta (deletion, cell growth assay) PMID:37787768
- ndi1: ndi1delta (deletion, cell growth assay) PMID:37787768
- nem2: nem2delta (deletion, cell growth assay) PMID:37787768
- nhe1: nhe1delta (deletion, cell growth assay) PMID:37787768
- nrd1: nrd1delta (deletion, cell growth assay) PMID:37787768
- nrl1 (NRDE-2 family protein): nrl1delta (deletion, cell growth assay) PMID:37787768
- nth1: nth1delta (deletion, cell growth assay) PMID:37787768
- nup124: nup124delta (deletion, cell growth assay) PMID:37787768
- nup132: nup132delta (deletion, cell growth assay) PMID:37787768
- nup37: nup37delta (deletion, cell growth assay) PMID:37787768
- nup60: nup60delta (deletion, cell growth assay) PMID:37787768
- nup61: nup61delta (deletion, cell growth assay) PMID:37787768
- nxt1: nxt1delta (deletion, cell growth assay) PMID:37787768
- oca8: oca8delta (deletion, cell growth assay) PMID:37787768
- oct1 (peptidase Oct1): oct1delta (deletion, cell growth assay) PMID:37787768
- oga1: oga1delta (deletion, cell growth assay) PMID:37787768
- ogm4 (ER membrane O-mannosyltransferase Ogm4): ogm4delta (deletion, cell growth assay) PMID:37787768
- osh41: osh41delta (deletion, cell growth assay) PMID:37787768
- oss1: oss1delta (deletion, cell growth assay) PMID:37787768
- otu2 (OUT family ubiquitin-specific cysteine protease Otu2): otu2delta (deletion, cell growth assay) PMID:37787768
- paf1: paf1delta (deletion, cell growth assay) PMID:37787768
- pan1: pan1delta (deletion, cell growth assay) PMID:37787768
- pas1: pas1delta (deletion, cell growth assay) PMID:37787768
- pck1: pck1delta (deletion, cell growth assay) PMID:37787768
- pdk1: pdk1delta (deletion, cell growth assay) PMID:37787768
- pep3: pep3delta (deletion, cell growth assay) PMID:37787768
- pet1 (phosphoenolpyruvate transmembrane transporter Pet1): pet1delta (deletion, cell growth assay) PMID:37787768
- pex13: pex13delta (deletion, cell growth assay) PMID:37787768
- pgc1: pgc1delta (deletion, cell growth assay) PMID:37787768
- pgl1: pgl1delta (deletion, cell growth assay) PMID:37787768
- phb2 (prohibitin Phb2): phb2delta (deletion, cell growth assay) PMID:37787768
- pht1: pht1delta (deletion, cell growth assay) PMID:37787768
- pka1: pka1delta (deletion, cell growth assay) PMID:37787768
- pku80: pku80delta (deletion, cell growth assay) PMID:37787768
- plb3: plb3delta (deletion, cell growth assay) PMID:37787768
- plc1: plc1delta (deletion, cell growth assay) PMID:37787768
- pld1: pld1delta (deletion, cell growth assay) PMID:37787768
- pmk1: pmk1delta (deletion, cell growth assay) PMID:37787768
- pmp31: pmp31delta (deletion, cell growth assay) PMID:37787768
- png2: png2delta (deletion, cell growth assay) PMID:37787768
- pof15: pof15delta (deletion, cell growth assay) PMID:37787768
- ppa2: ppa2delta (deletion, cell growth assay) PMID:37787768
- pqr1: pqr1delta (deletion, cell growth assay) PMID:37787768
- pro1: pro1delta (deletion, cell growth assay) PMID:37787768
- pro2 (glutamate 5-kinase): pro2delta (deletion, cell growth assay) PMID:37787768
- prz1: prz1delta (deletion, cell growth assay) PMID:37787768
- psg1: psg1delta (deletion, cell growth assay) PMID:37787768
- pso2: pso2delta (deletion, cell growth assay) PMID:37787768
- ptc1: ptc1delta (deletion, cell growth assay) PMID:37787768
- ptc2: ptc2delta (deletion, cell growth assay) PMID:37787768
- ptc3: ptc3delta (deletion, cell growth assay) PMID:37787768
- puf1: puf1delta (deletion, cell growth assay) PMID:37787768
- puf5: puf5delta (deletion, cell growth assay) PMID:37787768
- pus7: pus7delta (deletion, cell growth assay) PMID:37787768
- pyp3: pyp3delta (deletion, cell growth assay) PMID:37787768
- rad13: rad13delta (deletion, cell growth assay) PMID:37787768
- rad16: rad16delta (deletion, cell growth assay) PMID:37787768
- rad17: rad17delta (deletion, cell growth assay) PMID:37787768
- rad2: rad2delta (deletion, cell growth assay) PMID:37787768
- rad25: rad25delta (deletion, cell growth assay) PMID:37787768
- rad26: rad26delta (deletion, cell growth assay) PMID:37787768
- rad3: rad3delta (deletion, cell growth assay) PMID:37787768
- rad50: rad50delta (deletion, cell growth assay) PMID:37787768
- rad57: rad57delta (deletion, cell growth assay) PMID:37787768
- rad9: rad9delta (deletion, cell growth assay) PMID:37787768
- rav1 (RAVE complex subunit Rav1): rav1delta (deletion, cell growth assay) PMID:37787768
- rav2: rav2delta (deletion, cell growth assay) PMID:37787768
- rbm17: rbm17delta (deletion, cell growth assay) PMID:37787768
- rcn1: rcn1delta (deletion, cell growth assay) PMID:37787768
- rcr1: rcr1delta (deletion, cell growth assay) PMID:37787768
- red1: red1delta (deletion, cell growth assay) PMID:37787768
- reg1: reg1delta (deletion, cell growth assay) PMID:37787768
- rex4: rex4delta (deletion, cell growth assay) PMID:37787768
- rga7: rga7delta (deletion, cell growth assay) PMID:37787768
- rhn1: rhn1delta (deletion, cell growth assay) PMID:37787768
- rhp18: rhp18delta (deletion, cell growth assay) PMID:37787768
- rhp26: rhp26delta (deletion, cell growth assay) PMID:37787768
- rik1: rik1delta (deletion, cell growth assay) PMID:37787768
- rlc1: rlc1delta (deletion, cell growth assay) PMID:37787768
- rod1: rod1delta (deletion, cell growth assay) PMID:37787768
- rog1: rog1delta (deletion, cell growth assay) PMID:37787768
- rox3 (mediator complex subunit Med19): rox3delta (deletion, cell growth assay) PMID:37787768
- rpa12: rpa12delta (deletion, cell growth assay) PMID:37787768
- rpa34: rpa34delta (deletion, cell growth assay) PMID:37787768
- rpb9: rpb9delta (deletion, cell growth assay) PMID:37787768
- rpl1001: rpl1001delta (deletion, cell growth assay) PMID:37787768
- rpl1101: rpl1101delta (deletion, cell growth assay) PMID:37787768
- rpl1102 (60S ribosomal protein uL5): rpl1102delta (deletion, cell growth assay) PMID:37787768
- rpl1202 (60S ribosomal protein uL11): rpl1202delta (deletion, cell growth assay) PMID:37787768
- rpl2001: rpl2001delta (deletion, cell growth assay) PMID:37787768
- rpl3202: rpl3202delta (deletion, cell growth assay) PMID:37787768
- rpl3602 (60S ribosomal protein L36): rpl3602delta (deletion, cell growth assay) PMID:37787768
- rpl401: rpl401delta (deletion, cell growth assay) PMID:37787768
- rpl702: rpl702delta (deletion, cell growth assay) PMID:37787768
- rps002: rps002delta (deletion, cell growth assay) PMID:37787768
- rps1001: rps1001delta (deletion, cell growth assay) PMID:37787768
- rps1201: rps1201delta (deletion, cell growth assay) PMID:37787768
- rps1502: rps1502delta (deletion, cell growth assay) PMID:37787768
- rps23: rps23delta (deletion, cell growth assay) PMID:37787768
- rps2302: rps2302delta (deletion, cell growth assay) PMID:37787768
- rrp1: rrp1delta (deletion, cell growth assay) PMID:37787768
- rrp2: rrp2delta (deletion, cell growth assay) PMID:37787768
- rsc1: rsc1delta (deletion, cell growth assay) PMID:37787768
- rsv1: rsv1delta (deletion, cell growth assay) PMID:37787768
- rtf2: rtf2delta (deletion, cell growth assay) PMID:37787768
- rtn1: rtn1delta (deletion, cell growth assay) PMID:37787768
- rud3: rud3delta (deletion, cell growth assay) PMID:37787768
- rxt2: rxt2delta (deletion, cell growth assay) PMID:37787768
- ryh1: ryh1delta (deletion, cell growth assay) PMID:37787768
- sal3: sal3delta (deletion, cell growth assay) PMID:37787768
- scs7: scs7delta (deletion, cell growth assay) PMID:37787768
- sdc1: sdc1delta (deletion, cell growth assay) PMID:37787768
- sde2: sde2delta (deletion, cell growth assay) PMID:37787768
- sea4: sea4delta (deletion, cell growth assay) PMID:37787768
- seh1: seh1delta (deletion, cell growth assay) PMID:37787768
- sep1: sep1delta (deletion, cell growth assay) PMID:37787768
- set11: set11delta (deletion, cell growth assay) PMID:37787768
- set9: set9delta (deletion, cell growth assay) PMID:37787768
- sfr1: sfr1delta (deletion, cell growth assay) PMID:37787768
- shm1: shm1delta (deletion, cell growth assay) PMID:37787768
- sip1: sip1delta (deletion, cell growth assay) PMID:37787768
- sle1: sle1delta (deletion, cell growth assay) PMID:37787768
- slr1: slr1delta (deletion, cell growth assay) PMID:37787768
- smp4: smp4delta (deletion, cell growth assay) PMID:37787768
- sno1: sno1delta (deletion, cell growth assay) PMID:37787768
- snx41: snx41delta (deletion, cell growth assay) PMID:37787768
- spa1: spa1delta (deletion, cell growth assay) PMID:37787768
- spc19: spc19delta (deletion, cell growth assay) PMID:37787768
- spo20: spo20delta (deletion, cell growth assay) PMID:37787768
- spo4: spo4delta (deletion, cell growth assay) PMID:37787768
- SPOM_SPAC1039.07C: SPAC1039.07cdelta (deletion, cell growth assay) PMID:37787768
- SPOM_SPAC1039.08: soa1delta (deletion, cell growth assay) PMID:37787768
- SPOM_SPAC11D3.03C (uncharacterized protein): SPAC11D3.03cdelta (deletion, cell growth assay) PMID:37787768
- SPOM_SPAC1327.01C: SPAC1327.01cdelta (deletion, cell growth assay) PMID:37787768
- SPOM_SPAC13C5.05C: SPAC13C5.05cdelta (deletion, cell growth assay) PMID:37787768
- SPOM_SPAC144.17C: SPAC144.17cdelta (deletion, cell growth assay) PMID:37787768
- SPOM_SPAC1687.08 (uncharacterized protein): SPAC1687.08delta (deletion, cell growth assay) PMID:37787768
- SPOM_SPAC16A10.03C: SPAC16A10.03cdelta (deletion, cell growth assay) PMID:37787768
- SPOM_SPAC1705.02: SPAC1705.02delta (deletion, cell growth assay) PMID:37787768
- SPOM_SPAC17H9.06C: SPAC17H9.06cdelta (deletion, cell growth assay) PMID:37787768
- SPOM_SPAC1805.14: SPAC1805.14delta (deletion, cell growth assay) PMID:37787768
- SPOM_SPAC186.07C: SPAC186.07cdelta (deletion, cell growth assay) PMID:37787768
- SPOM_SPAC18B11.03C: SPAC18B11.03cdelta (deletion, cell growth assay) PMID:37787768
- SPOM_SPAC1952.06C: SPAC1952.06cdelta (deletion, cell growth assay) PMID:37787768
- SPOM_SPAC1B3.02C (Elf1 family transcription elongation factor): SPAC1B3.02cdelta (deletion, cell growth assay) PMID:37787768
- SPOM_SPAC1B3.06C: SPAC1B3.06cdelta (deletion, cell growth assay) PMID:37787768
- SPOM_SPAC1F12.06C: SPAC1F12.06cdelta (deletion, cell growth assay) PMID:37787768
- SPOM_SPAC1F12.10C: SPAC1F12.10cdelta (deletion, cell growth assay) PMID:37787768
- SPOM_SPAC1F5.03C: SPAC1F5.03cdelta (deletion, cell growth assay) PMID:37787768
- SPOM_SPAC22H10.02: SPAC22H10.02delta (deletion, cell growth assay) PMID:37787768
- SPOM_SPAC25B8.08: SPAC25B8.08delta (deletion, cell growth assay) PMID:37787768
- SPOM_SPAC27D7.11C: SPAC27D7.11cdelta (deletion, cell growth assay) PMID:37787768
- SPOM_SPAC27E2.11C: SPAC27E2.11cdelta (deletion, cell growth assay) PMID:37787768
- SPOM_SPAC27E2.12: SPAC27E2.12delta (deletion, cell growth assay) PMID:37787768
- SPOM_SPAC57A7.05: SPAC57A7.05delta (deletion, cell growth assay) PMID:37787768
- SPOM_SPAC694.02: SPAC694.02delta (deletion, cell growth assay) PMID:37787768
- SPOM_SPAC694.04C: myg1delta (deletion, cell growth assay) PMID:37787768
- SPOM_SPAC824.09C: age1delta (deletion, cell growth assay) PMID:37787768
- SPOM_SPAC9.02C: SPAC9.02cdelta (deletion, cell growth assay) PMID:37787768
- SPOM_SPAC9G1.07: SPAC9G1.07delta (deletion, cell growth assay) PMID:37787768
- SPOM_SPACUNK4.20: SPACUNK4.20delta (deletion, cell growth assay) PMID:37787768
- SPOM_SPAP8A3.07C: aro3delta (deletion, cell growth assay) PMID:37787768
- SPOM_SPAPJ691.02 (yippee-like protein): moh1delta (deletion, cell growth assay) PMID:37787768
- SPOM_SPBC119.16C: den11delta (deletion, cell growth assay) PMID:37787768
- SPOM_SPBC1198.03C: SPBC1198.03cdelta (deletion, cell growth assay) PMID:37787768
- SPOM_SPBC12D12.05C: SPBC12D12.05cdelta (deletion, cell growth assay) PMID:37787768
- SPOM_SPBC20F10.02C: SPBC20F10.02cdelta (deletion, cell growth assay) PMID:37787768
- SPOM_SPBC215.01 (GTPase-activating protein): gyp4delta (deletion, cell growth assay) PMID:37787768
- SPOM_SPBC25B2.03: SPBC25B2.03delta (deletion, cell growth assay) PMID:37787768
- SPOM_SPBC25B2.08: SPBC25B2.08delta (deletion, cell growth assay) PMID:37787768
- SPOM_SPBC25B2.10: cru1delta (deletion, cell growth assay) PMID:37787768
- SPOM_SPBC30B4.09: SPBC30B4.09delta (deletion, cell growth assay) PMID:37787768
- SPOM_SPBC4.02C: SPBC4.02cdelta (deletion, cell growth assay) PMID:37787768
- SPOM_SPBC428.12C: SPBC428.12cdelta (deletion, cell growth assay) PMID:37787768
- SPOM_SPBC557.02C: SPBC557.02cdelta (deletion, cell growth assay) PMID:37787768
- SPOM_SPBC713.07C: SPBC713.07cdelta (deletion, cell growth assay) PMID:37787768
- SPOM_SPBPB10D8.07C: ssu4delta (deletion, cell growth assay) PMID:37787768
- SPOM_SPBPB21E7.05: SPBPB21E7.05delta (deletion, cell growth assay) PMID:37787768
- SPOM_SPCC320.05: sul3delta (deletion, cell growth assay) PMID:37787768
- SPOM_SPCC4B3.06C: SPCC4B3.06cdelta (deletion, cell growth assay) PMID:37787768
- SPOM_SPCC594.02C: SPCC594.02cdelta (deletion, cell growth assay) PMID:37787768
- SPOM_SPCC594.04C: SPCC594.04cdelta (deletion, cell growth assay) PMID:37787768
- SPOM_SPCC757.02C: SPCC757.02cdelta (deletion, cell growth assay) PMID:37787768
- SPOM_SPCC794.15: SPCC794.15delta (deletion, cell growth assay) PMID:37787768
- sre2: sre2delta (deletion, cell growth assay) PMID:37787768
- srp1: srp1delta (deletion, cell growth assay) PMID:37787768
- stc1: stc1delta (deletion, cell growth assay) PMID:37787768
- stg1: stg1delta (deletion, cell growth assay) PMID:37787768
- sti1: sti1delta (deletion, cell growth assay) PMID:37787768
- sty1: sty1delta (deletion, cell growth assay) PMID:37787768
- sur2: sur2delta (deletion, cell growth assay) PMID:37787768
- swd22 (Set1C-histone-H3K4 methyltransferase complex subunit Swd2): swd22delta (deletion, cell growth assay) PMID:37787768
- sxa2: sxa2delta (deletion, cell growth assay) PMID:37787768
- syt22: syt22delta (deletion, cell growth assay) PMID:37787768
- tan1: tan1delta (deletion, cell growth assay) PMID:37787768
- tdh1: tdh1delta (deletion, cell growth assay) PMID:37787768
- tea2: tea2delta (deletion, cell growth assay) PMID:37787768
- tea4 (tip elongation aberrant protein Tea4): tea4delta (deletion, cell growth assay) PMID:37787768
- tef101: tef101delta (deletion, cell growth assay) PMID:37787768
- thi201: thi201delta (deletion, cell growth assay) PMID:37787768
- tip41: tip41delta (deletion, cell growth assay) PMID:37787768
- toe1: toe1delta (deletion, cell growth assay) PMID:37787768
- trm734: trm734delta (deletion, cell growth assay) PMID:37787768
- trx1: trx1delta (deletion, cell growth assay) PMID:37787768
- trx2 (thioredoxin Trx2): trx2delta (deletion, cell growth assay) PMID:37787768
- uba42: uba42delta (deletion, cell growth assay) PMID:37787768
- ubc12: ubc12delta (deletion, cell growth assay) PMID:37787768
- ubc13: ubc13delta (deletion, cell growth assay) PMID:37787768
- ubi1: ubi1delta (deletion, cell growth assay) PMID:37787768
- ubi3: ubi3delta (deletion, cell growth assay) PMID:37787768
- ubp14: ubp14delta (deletion, cell growth assay) PMID:37787768
- ubp6: ubp6delta (deletion, cell growth assay) PMID:37787768
- uge1: uge1delta (deletion, cell growth assay) PMID:37787768
- upf3: upf3delta (deletion, cell growth assay) PMID:37787768
- ura2: ura2delta (deletion, cell growth assay) PMID:37787768
- vac7: vac7delta (deletion, cell growth assay) PMID:37787768
- vip1: vip1delta (deletion, cell growth assay) PMID:37787768
- vps11: vps11delta (deletion, cell growth assay) PMID:37787768
- vps20: vps20delta (deletion, cell growth assay) PMID:37787768
- vps25: vps25delta (deletion, cell growth assay) PMID:37787768
- vps26: vps26delta (deletion, cell growth assay) PMID:37787768
- vps29: vps29delta (deletion, cell growth assay) PMID:37787768
- vps35: vps35delta (deletion, cell growth assay) PMID:37787768
- vps38: vps38delta (deletion, cell growth assay) PMID:37787768
- vps41: vps41delta (deletion, cell growth assay) PMID:37787768
- vps68: vps68delta (deletion, cell growth assay) PMID:37787768
- vps71: vps71delta (deletion, cell growth assay) PMID:37787768
- vps8 (WD repeat-containing protein Vps8): vps8delta (deletion, cell growth assay) PMID:37787768
- vps901: vps901delta (deletion, cell growth assay) PMID:37787768
- wee1: wee1delta (deletion, cell growth assay) PMID:37787768
- whi2: whi2delta (deletion, cell growth assay) PMID:37787768
- wis4: wis4delta (deletion, cell growth assay) PMID:37787768
- yip5 (Rab GTPase-binding protein): yip5delta (deletion, cell growth assay) PMID:37787768
- ymr1: ymr1delta (deletion, cell growth assay) PMID:37787768
- ypa1: ypa1delta (deletion, cell growth assay) PMID:37787768
- zhf1: zhf1delta (deletion, cell growth assay) PMID:37787768

Identifier: FYPO:0009084
Synonyms: hypersensitive to lithium chloride and methyl methanesulfonate; hypersensitive to lithium chloride and MMS; sensitive to lithium chloride and methyl methanesulfonate during vegetative growth; sensitive to lithium chloride and methyl methanesulfonate in combination; sensitive to lithium chloride and MMS; sensitive to lithium chloride and MMS during vegetative growth
Parent terms: is a increased sensitivity to chemical during vegetative growth
